Organism: Gallus gallus
Source: Gene Ontology annotations
Aspect: cellular component
Evidence codes: IBA biological aspect of ancestor; IEA electronic annotation

Genes annotated directly (1):
- DNAH1: part of, IEA; IBA

Genes annotated directly: part of, IEA (17):
A0A8V0X8G2 DNAH10 DNAH12 DNAH17 DNAH3 DNAH5 DNAH5L DNAH7 DNAH8 DNAH9 DNAL4 DYL1 DYL2 DYNC1H1 DYNC2H1 DYNLL2 LOC100858984

Further genes annotated to more specific terms (26):
- CCDC103 (coiled-coil domain containing 103)
- CCDC65 (coiled-coil domain containing 65)
- DNAI1
- DNAI2
- DRC1
- DYNC1I1
- DYNC1I2
- DYNC1LI1
- DYNC1LI2
- DYNC2LI1
- DYNLRB1
- DYNLRB2
- LOC107053365
- LOC776720
- NME8 (NME/NM23 family member 8)
- NUDCD3 (NudC domain containing 3)
- SNX4 (sorting nexin 4)
- TCTE3 (t-complex-associated-testis-expressed 3)
- TCTEX1D1 (Tctex1 domain containing 1)
- TCTEX1D2 (Tctex1 domain containing 2)
- TCTEX1D4 (Tctex1 domain containing 4)
- TPR (translocated promoter region, nuclear basket protein)
- WDR34 (WD repeat domain 34)
- WDR60 (WD repeat domain 60)
- WDR63 (WD repeat domain 63)
- WDR78 (WD repeat domain 78)

GO term: dynein complex
Any of several large complexes that contain two or three dynein heavy chains and several light chains, and have microtubule motor activity.
Identifier: GO:0030286
Parent terms: is a microtubule associated complex; is a catalytic complex
Child terms with annotated genes: axonemal dynein complex (16); cytoplasmic dynein complex (24)
